Gene set: l-methionine biosynthetic process
Species: Homo sapiens
Database: Harmonizome dataset GO Biological Process Annotations 2015
Description: The chemical reactions and pathways resulting in the formation of L-methionine, the L-enantiomer of (2S)-2-amino-4-(methylsulfanyl)butanoic acid. (Gene Ontology, GO_0071265)
Link: http://amigo.geneontology.org/amigo/term/GO:0071265
Set type: biological process

Genes (11):
- ADI1 (acireductone dioxygenase 1)
- APIP (APAF1 interacting protein)
- BHMT (betaine--homocysteine S-methyltransferase)
- BHMT2 (betaine--homocysteine S-methyltransferase 2)
- EIF2B1 (eukaryotic translation initiation factor 2B subunit alpha)
- EIF2B2 (eukaryotic translation initiation factor 2B subunit beta)
- EIF2B4 (eukaryotic translation initiation factor 2B subunit delta)
- ENOPH1 (enolase-phosphatase 1)
- GOT1 (glutamic-oxaloacetic transaminase 1)
- MRI1 (methylthioribose-1-phosphate isomerase 1)
- MTAP (methylthioadenosine phosphorylase)
